GOBP_REGULATION_OF_INTERLEUKIN_4_MEDIATED_SIGNALING_PATHWAY
Mus musculus, MSigDB 2026.2.Mm, GO biological process

regulation of interleukin-4-mediated signaling pathway

Exact source: GO:1902214

Members (6):
- Ptprc (protein tyrosine phosphatase receptor type C)
- Cd83 (CD83 antigen)
- Ptpn2 (protein tyrosine phosphatase, non-receptor type 2)
- Parp14 (poly (ADP-ribose) polymerase family, member 14)
- Cd300lf (CD300 molecule like family member F)
- Cd40 (CD40 antigen)
